# CELF2

Organism: Homo sapiens
Source: miEAA, miRTarBase mature

microRNAs (27):
hsa-miR-548t-3p, hsa-miR-548z, hsa-miR-4446-5p, hsa-miR-548ac, hsa-miR-324-5p, hsa-miR-4748, hsa-miR-124-5p, hsa-miR-548h-3p, hsa-miR-642a-5p, hsa-miR-192-3p, hsa-miR-4464, hsa-let-7e-5p, hsa-miR-27a-3p, hsa-miR-548bb-3p, hsa-miR-4717-3p, hsa-miR-27b-3p, hsa-miR-375-3p, hsa-miR-548ap-3p, hsa-miR-203a-3p, hsa-miR-4755-5p, hsa-miR-425-5p, hsa-miR-4275, hsa-miR-95-3p, hsa-miR-329-5p, hsa-miR-5006-3p,
hsa-miR-548aa, hsa-miR-548d-3p
